Organism: Homo sapiens
Source: Harmonizome dataset Guide to Pharmacology Protein Ligands of Receptors
Set type: ligand (protein)
Association: receptor-ligand (protein) associations by expert curation
Measurement: association by literature curation

Genes (5):
SSTR1, SSTR2, SSTR3, SSTR4, SSTR5

Set: SST
somatostatin. The hormone somatostatin has active 14 aa and 28 aa forms that are produced by alternate cleavage of the single preproprotein encoded by this gene. Somatostatin is expressed throughout the body and inhibits the release of numerous secondary hormones by binding to high-affinity G-protein-coupled somatostatin receptors. This hormone is an important regulator of the endocrine system through its interactions with pituitary growth hormone, thyroid stimulating hormone, and most hormones of the gastrointestinal tract. Somatostatin also affects rates of neurotransmission in the central nervous system and proliferation of both normal and tumorigenic cells. [provided by RefSeq, Jul 2008] (NCBI Entrez Gene Database, 6750)
Link: http://www.guidetopharmacology.org/GRAC/LigandDisplayForward?ligandId=6750
